GO term: sodium-dependent phosphate transport
Species: Homo sapiens
Database: Gene Ontology annotations
Description: The directed movement of phosphate into, out of or within a cell, or between cells, by means of some agent such as a transporter or pore, by a mechanism dependent upon sodium ions.
Identifier: GO:0044341
Parent terms: is a phosphate ion transport
Aspect: biological process
Evidence codes: IBA biological aspect of ancestor; IC inferred by curator; IDA direct assay; IEA electronic annotation; ISS sequence or structural similarity

Genes annotated directly (8):
- SLC17A8 (solute carrier family 17 member 8): involved in, IC PMID:33440152
- SLC34A1 (solute carrier family 34 member 1): involved in, IEA; IBA
- SLC17A1 (solute carrier family 17 member 1): involved in, IDA PMID:7826357; IBA
- SLC34A3 (solute carrier family 34 member 3): involved in, IEA; IBA
- SLC17A7 (solute carrier family 17 member 7): involved in, ISS; IEA
- SLC17A4 (solute carrier family 17 member 4): involved in, IDA PMID:22460716; IBA
- SLC17A6 (solute carrier family 17 member 6): involved in, IC PMID:33440152; ISS
- SLC34A2 (solute carrier family 34 member 2): involved in, IEA; IBA
